mitochondrial small ribosomal subunit (GO:0005763)
Saccharomyces cerevisiae, YeastEnrichr library GO Cellular Component 2018

Set type: genes annotated to a Gene Ontology cellular component

Genes (33):
KGD4, MRP1, MRP10, MRP13, MRP17, MRP2, MRP21, MRP4, MRP51, MRPS12, MRPS16, MRPS17, MRPS18, MRPS28, MRPS35, MRPS5, MRPS8, MRPS9, NAM9, PET123, PPE1, RSM10, RSM18, RSM19, RSM22,
RSM23, RSM24, RSM25, RSM26, RSM27, RSM28, RSM7, VAR1
